Phenotype: absent pigment cell
Species: Xenopus laevis
Database: Xenbase phenotype annotations
Description: Absence of pigment cell.
Identifier: XPO:0125452
Synonyms: missing pigment cell

Genes whose perturbation gives this phenotype (4):
- htra1.S (htra serine peptidase 1 S homeolog): mRNA injection PMID:38634469
- tyr.L (tyrosinase L homeolog): CRISPR PMID:25897376
- tyr.S (tyrosinase S homeolog): CRISPR PMID:25897376
- htra1.L (htra serine peptidase 1 L homeolog): mRNA injection PMID:38634469
